GO term: nucleotide-excision repair, preincision complex assembly
Species: Escherichia coli K-12
Database: Gene Ontology annotations
Description: The aggregation, arrangement and bonding together of proteins on DNA to form the multiprotein complex involved in damage recognition, DNA helix unwinding, and endonucleolytic cleavage at the site of DNA damage. This assembly occurs before the phosphodiester backbone of the damaged strand is cleaved 3' and 5' of the site of DNA damage.
Identifier: GO:0006294
Synonyms: nucleotide-excision repair, preincision complex formation
Parent terms: is a protein-DNA complex assembly; part of nucleotide-excision repair
Aspect: biological process
Evidence codes: IDA direct assay; NAS non-traceable author statement

Genes annotated directly (3):
- uvrA (UvrABC excision nuclease subunit A): involved in, NAS PMID:22331906
- uvrB (UvrABC excision nuclease subunit B): involved in, IDA PMID:12145219
- mfd (transcription-repair coupling factor): involved in, NAS PMID:22331906

Complexes and other annotated entities (2):
- UvrB pre-incision complex: involved in, IDA PMID:12145219
- TRCF-UvrA complex: involved in, NAS PMID:22331906
